TG(24:1(15Z)/20:3n6/20:3n6)
Homo sapiens, Harmonizome dataset HMDB Metabolites of Enzymes

Link: http://www.hmdb.ca/metabolites/HMDB52209
Set type: metabolite
Association: protein-metabolite associations by manual literature curation
Measurement: association by literature curation

Genes (34):
APOB, APOA1, CPT2, CPT1B, APOA4, CEL, MTTP, CETP, SLC27A1, P4HB, LIPE, APOA5, LIPG, DGAT2, PNLIP, MOGAT3, PNLIPRP1, CPT1A, CD36, MOGAT1, CES1, LIPA, PNLIPRP2, PNPLA4, APOE,
MOGAT2, APOC3, LIPC, LPL, PNPLA3, LIPF, MGLL, DGAT1, PLB1
